microRNA set: CYP4V2
Species: Homo sapiens
Database: miEAA, miRTarBase mature

microRNAs (20):
hsa-miR-1200 hsa-miR-630 hsa-miR-223-5p hsa-miR-3671 hsa-miR-6844 hsa-miR-21-5p hsa-miR-192-5p hsa-miR-574-5p hsa-miR-151a-3p hsa-miR-92a-3p hsa-miR-567 hsa-miR-511-3p hsa-miR-378a-5p hsa-miR-7702 hsa-miR-297 hsa-miR-544b hsa-miR-219b-5p hsa-miR-607 hsa-miR-4324 hsa-miR-6867-5p
